Organism: Homo sapiens
Source: Enrichr library ARCHS4 TFs Coexp
Set type: genes whose expression correlates most with the named gene across public RNA-seq samples
Resource: http://amp.pharm.mssm.edu/archs4

Genes (299):
C11orf21 RGS19 ZBTB7B GLT1D1 RP11-564A8.8 LSP1 SELPLG FAM78A NCKAP1L NADK FFAR2 SLC12A9 GIMAP5 ARHGEF1 SPI1 GPSM3 STAT5B SNX20 TNFRSF1B R3HDM4 AC018755.18 ZDHHC18 EVL HLA-C PACS1
DENND1C ADCY7 RASAL3 CCDC88B CARD11 DGKZ RP11-1094M14.8 TNFRSF10C IL6R NBEAL2 FCGR3A RIPOR2 CD7 RASA3 MCL1 MPEG1 STXBP2 CYTH1 FCN1 SASH3 CFP RASSF3 CTSS SIGLEC14 PTPRJ
RBL2 CSF2RB IL10RA VSIR PRMT2IP CD5 THEMIS2 ARHGAP30 ZNF831 CEACAM3 RCSD1 SORL1 P2RY8 CYBC1 CCDC69 ANKRD13D CD6 GIMAP1 CORO7 SIGLEC10 LFNG ZAP70 GRK2 ETS1 TCIRG1
JAML PBXIP1 RASGRP4 ABHD17A SIGLEC5 PIK3R5 FMNL1 SBNO2 IRF1 DOCK2 CD53 RGS14 PTK2B DENND3 EML3 NOP53 WIPF1 GNAI2 GRK6 CYTH4 MYD88 ARAP1 NLRC5 S1PR4 ALOX5
WDTC1 AOAH PPP1R9B ADGRE3 HLA-A PRKD2 ITK MMP25 GMIP CDC42SE1 NCF2 BTN3A1 DPEP2 RASGRP2 PSD4 SLC12A6 GIMAP1-GIMAP5 ADAM8 SH3BP1 CXCR2 KCNAB2 VASP RAC2 ICAM3 TAP2
FPR1 SPOCK2 RIN3 FGR CD247 TEP1 ATP2A3 ABTB1 TYK2 TBC1D10C PITPNM1 RP11-206L10.2 IL16 FLI1 PRKCH IL17RA YPEL3 FAM157A TRAPPC10 MAP3K3 NLRP1 C19orf38 FLOT2 PIK3CD RNF44
TMC8 FYB1 ATG16L2 SIRPB1 LRRC25 CTB-133G6.1 PRF1 CXCR1 MYO9B CD3E PSTPIP1 PARVG DOK2 STAT6 AP5B1 SAP25 MEFV TLR8 TXNIP GIMAP8 RASSF5 HLA-E CASP8 ACAP1 LILRA6
TGFB1 LILRB3 CARMIL2 SELL TMC6 EFHD2 DENND4B CYBA TNFRSF14 NCF1C CCR3 TCF7 LAPTM5 HRH2 KDM6B ARHGEF18 P2RY13 RUNX3 FBRS EVI2B SETD1B STK4 CTDSP1 AC093162.5 LIMD2
LENG8 ARHGAP4 KLF13 SIRPB2 SECTM1 DNAH1 SHKBP1 PGGHG ZNF276 MYO1G ARRB2 NCF4 DOK3 ARHGAP9 SEMA4D APBB1IP JAK3 FAM53B HCK CD300LB RAB43 ITGAL HLA-B LILRA2 RASSF2
TEPSIN COTL1 RPS6KA1 PTPRC MLLT6 BTN3A3 SH3BP2 SMAP2 SIPA1 HCLS1 STK10 EHBP1L1 UNC13D ADGRE5 LCP1 LCP2 NCF1B DOCK8 RP11-686D22.10 ADGRG3 PTAFR CSK TAP1 PBX2 LITAF
WAS PPP1R18 INPP5D GVINP1 SAMHD1 ITGB2 PRKCD ITGAX RARA DEF6 FGD3 FRAT1 ARHGAP25 ARHGAP27 SUN2 FPR2 NLRC3 ABCA7 RNF166 PREX1 MNDA CTD-2207O23.3 LRCH4 PLCB2 MYO1F
TAGAP RNPEPL1 CD37 LYN VAV1 CORO1A FCGR3B TRAPPC14 KLF2 CCDC88C IKZF1 NOD2 SYTL1 SSH2 TRANK1 NCF1 LILRA1 XPO6 PTPN6 NFAM1 JADE2 PPM1M TRAF3IP3 MOB3A

Gene list: AKNA human tf ARCHS4 coexpression
